Organism: Homo sapiens
Source: miEAA, miRTarBase mature

microRNAs (105):
hsa-miR-4466 hsa-miR-8063 hsa-miR-4691-3p hsa-miR-3613-3p hsa-miR-552-5p hsa-miR-3614-3p hsa-miR-4534 hsa-miR-3652 hsa-miR-4430 hsa-miR-301b-3p hsa-miR-129-5p hsa-miR-371b-5p hsa-miR-1251-5p hsa-miR-4324 hsa-miR-1207-3p hsa-miR-6829-3p hsa-miR-6890-3p hsa-miR-1290 hsa-miR-6879-3p hsa-miR-200a-3p hsa-miR-363-3p hsa-miR-3134 hsa-miR-130b-3p hsa-miR-543 hsa-miR-8082
hsa-miR-32-5p hsa-miR-3666 hsa-miR-5696 hsa-miR-122-5p hsa-miR-548ad-3p hsa-miR-4793-3p hsa-miR-92a-3p hsa-miR-675-5p hsa-miR-500b-3p hsa-miR-186-5p hsa-miR-367-3p hsa-miR-6839-5p hsa-miR-18b-3p hsa-miR-3143 hsa-miR-215-5p hsa-miR-4252 hsa-miR-1304-3p hsa-miR-6787-3p hsa-miR-331-3p hsa-miR-4729 hsa-miR-3133 hsa-miR-3648 hsa-miR-766-3p hsa-miR-449b-3p hsa-miR-6764-5p
hsa-miR-92b-3p hsa-miR-192-5p hsa-miR-1915-3p hsa-miR-6736-3p hsa-miR-504-3p hsa-miR-6807-5p hsa-miR-4726-3p hsa-miR-1287-3p hsa-miR-25-3p hsa-miR-373-5p hsa-miR-455-3p hsa-miR-5047 hsa-miR-3167 hsa-miR-6840-3p hsa-miR-4503 hsa-miR-484 hsa-miR-454-3p hsa-miR-4695-3p hsa-miR-3124-3p hsa-miR-505-3p hsa-miR-616-5p hsa-miR-4295 hsa-miR-4668-5p hsa-miR-498-5p hsa-miR-4299
hsa-miR-301a-3p hsa-miR-6778-3p hsa-miR-141-3p hsa-miR-4772-3p hsa-miR-5001-3p hsa-miR-138-5p hsa-miR-378j hsa-miR-371a-5p hsa-miR-6516-5p hsa-miR-4698 hsa-miR-130a-3p hsa-miR-607 hsa-miR-1301-3p hsa-miR-137-3p hsa-miR-508-5p hsa-miR-6791-3p hsa-miR-876-5p hsa-miR-4753-3p hsa-miR-6514-5p hsa-miR-4714-3p hsa-miR-335-5p hsa-miR-372-5p hsa-miR-6836-3p hsa-miR-5589-3p hsa-miR-7855-5p
hsa-miR-3135b hsa-miR-302c-5p hsa-miR-7156-3p hsa-miR-5684 hsa-miR-130b-5p

microRNA set: FUT11
